GO term: regulation of cell cycle
Species: Dictyostelium discoideum
Database: Gene Ontology annotations
Description: Any process that modulates the rate or extent of progression through the cell cycle.
Identifier: GO:0051726
Synonyms: cell cycle modulation; cell cycle regulation; control of cell cycle progression; modulation of cell cycle progression; regulation of cell cycle progression; regulation of progression through cell cycle
Parent terms: is a regulation of cellular process
Regulates: regulates cell cycle
Child terms with annotated genes: regulation of mitotic cell cycle (60); regulation of cell cycle process (86); negative regulation of cell cycle (47); positive regulation of cell cycle (12); regulation of meiotic cell cycle (7)
Aspect: biological process
Evidence codes: IBA biological aspect of ancestor; IEA electronic annotation; IEP expression pattern; IGI genetic interaction; IMP mutant phenotype; ISS sequence or structural similarity

Genes annotated directly (5):
- adprt1A (NAD+ ADP-ribosyltransferase): involved in, IMP PMID:27021638
- cdk1 (CDC2 subfamily protein kinase): acts upstream of or within, IGI with UniProtKB:P00546 PMID:1511011 | involved in, IEA
- DG1040 (hypothetical protein): acts upstream of or within, ISS
- mrps4: acts upstream of or within, IMP PMID:24976792
- rasB (Ras GTPase): acts upstream of or within, IEP PMID:11606416

Genes annotated directly: involved in, IEA (15):
DDB_G0278487 cdk9-2 DDB_G0268078 tfdp2 cdk8 DDB_G0292550 cdk5 cdk10 cdk11 DDB_G0272797 DDB_G0274007 DDB_G0302543 dotA rblA cdk9-1

Genes annotated directly: involved in, IBA (9):
- casK (CK2 family protein kinase)
- cdk7 (CDK family protein kinase)
- cnrN (C2 tensin-type domain-containing protein)
- CSN5 (COP9 signalosome complex subunit 5)
- DDB_G0280527 (RapGAP/RanGAP domain-containing protein)
- DDB_G0286481 (CK2 family protein kinase)
- DDB_G0292920 (C2 tensin-type domain-containing protein)
- lin9 (RmlC-like cupin family protein)
- pten (3-phosphatidylinositol 3-phosphatase)

Further genes annotated to more specific terms (93):
- anapc1 (anaphase promoting complex subunit 1)
- anapc11 (anaphase promoting complex subunit 11)
- anapc2 (anaphase promoting complex subunit 2)
- anapc3 (anaphase promoting complex subunit 3)
- anapc5 (anaphase promoting complex subunit 5)
- anapc6 (TPR repeat-containing protein)
- anapc8 (anaphase promoting complex subunit 8)
- atr1 (ATR subfamily protein kinase)
- aurK (Aurora family protein kinase)
- bub1 (BUB family protein kinase)
- bub3 (WD40 repeat-containing protein)
- cdc25 (rhodanese-like domain-containing protein)
- cdc26 (subunit of anaphase promoting complex)
- cenB (hypothetical protein)
- cut5 (BRCT domain-containing protein)
- cwc2 (pre-mRNA-splicing factor cwc2)
- DDB_G0268216 (hypothetical protein)
- DDB_G0269744 (hypothetical protein)
- DDB_G0270150 (centrosomal protein 103 kDa)
- DDB_G0270446 (hypothetical protein)
- DDB_G0272282 (MAST family protein kinase)
- DDB_G0273201 (DNA-binding HORMA domain-containing protein)
- DDB_G0273727 (DNA-binding HORMA domain-containing protein)
- DDB_G0274195 (hypothetical protein)
- DDB_G0276689 (hypothetical protein)
- DDB_G0278255 (regulator of chromosome condensation domain-containing protein)
- DDB_G0278431 (hypothetical protein)
- DDB_G0278845 (NDR family protein kinase)
- DDB_G0279111 (AAA ATPase domain-containing protein)
- DDB_G0279177 (hypothetical protein)
- DDB_G0279223 (OB fold-containing protein, nucleic acid binding)
- DDB_G0279263 (hypothetical protein)
- DDB_G0279597 (hypothetical protein)
- DDB_G0280717 (MAST family protein kinase)
- DDB_G0283337 (ankyrin repeat-containing protein)
- DDB_G0283749 (hypothetical protein)
- DDB_G0284065 (RapGAP/RanGAP domain-containing protein)
- DDB_G0284139 (hypothetical protein)
- DDB_G0284175 (hypothetical protein)
- DDB_G0284227 (hypothetical protein)
- DDB_G0284387 (hypothetical protein)
- DDB_G0284731 (hypothetical protein)
- DDB_G0285401 (hypothetical protein)
- DDB_G0286065 (hypothetical protein)
- DDB_G0286405 (hypothetical protein)
- DDB_G0286539 (hypothetical protein)
- DDB_G0286841 (MAST family protein kinase)
- DDB_G0287103 (timeless family protein)
- DDB_G0287745 (DUF733 family protein)
- DDB_G0288147 (PKC domain-containing protein, PE/DAG binding)
- DDB_G0288367 (hypothetical protein)
- DDB_G0290275 (hypothetical protein)
- DDB_G0290509 (centrosomal protein 55 kDa)
- DDB_G0291133 (WEE1 family protein kinase)
- DDB_G0291842 (WEE1 family protein kinase)
- DDB_G0292142 (centrosomal protein 39 kDa)
- DDB_G0293276 (MAST family protein kinase)
- DDB_G0293300 (hypothetical protein)
- DDB_G0295735 (transmembrane protein)
- fhkB (FHA domain-containing protein)
- fhkC (FHA domain-containing protein)
- fhkD (FHA domain-containing protein)
- fhkE (FHA domain-containing protein)
- fttB (hypothetical protein)
- gcsA (gamma glutamylcysteine synthetase)
- H3b (histone H3)
- hus1 (checkpoint clamp complex protein)
- ifkB (GCN2 subfamily protein kinase)
- ifkC (GCN2 subfamily protein kinase)
- mad1 (mitotic spindle assembly checkpoint protein 1)
- mps1 (TTK family protein kinase)
- mre11 (3'-5' exonuclease)
- mus81 (crossover junction endonuclease)
- nat9 (N-acetyltransferase 9)
- ndrC (NDR family protein kinase)
- ndrD (NDR family protein kinase)
- numA (calmodulin-binding protein)
- pakA (PAKA subfamily protein kinase)
- pkgA (MAST family protein kinase)
- prpf4B (DYRK family protein kinase)
- psmE3 (proteasome activator 28 subunit)
- qkgA-1 (ROCO family protein kinase)
- qkgA-2 (ROCO family protein kinase)
- rac1A (Rho GTPase)
- rac1B (Rho GTPase)
- racE (Rho GTPase)
- rad1 (checkpoint clamp complex protein)
- rad17 (hypothetical protein)
- rad9 (component of 9-1-1 complex)
- rapC (Ras GTPase)
- spg1 (small GTPase)
- svkA (STE20 family protein kinase)
- ube2c (ubiquitin-conjugating enzyme E2)
